microRNA set: FGD5-AS1
Species: Homo sapiens
Database: miEAA, NPInter precursor

microRNAs (16):
hsa-mir-107 hsa-mir-122 hsa-mir-137 hsa-mir-196a-2 hsa-mir-210 hsa-mir-216b hsa-mir-24-1 hsa-mir-30c-1 hsa-mir-320a hsa-mir-411 hsa-mir-421 hsa-mir-448 hsa-mir-451a hsa-mir-6807 hsa-mir-6838 hsa-mir-98
